Organism: Homo sapiens
Source: Gene Ontology annotations
Aspect: biological process
Evidence codes: IEA electronic annotation; ISS sequence or structural similarity

Genes annotated directly (2):
- ERBB4 (erb-b2 receptor tyrosine kinase 4): involved in, ISS; IEA
- WNT1 (Wnt family member 1): involved in, ISS; IEA

Further genes annotated to more specific terms (2):
- SPTBN1 (spectrin beta, non-erythrocytic 1)
- TIGD5 (tigger transposable element derived 5)

GO term: central nervous system morphogenesis
The process in which the anatomical structure of the central nervous system is generated and organized. The central nervous system is the core nervous system that serves an integrating and coordinating function. In vertebrates it consists of the brain and spinal cord. In those invertebrates with a central nervous system it typically consists of a brain, cerebral ganglia and a nerve cord.
Identifier: GO:0021551
Parent terms: is a anatomical structure morphogenesis; part of central nervous system development
Child terms with annotated genes: central nervous system formation (2)
